# familial episodic pain syndrome 1

Organism: Danio rerio
Source: Alliance of Genome Resources disease annotations
Evidence codes: IEA electronic annotation

A familial episodic pain syndrome characterized by onset in infancy of episodic debilitating upper body pain triggered by fasting, cold, and physical stress that has material basis in heterozygous mutation in the TRPA1 gene on chromosome 8q13.

Associated genes (2):
- trpa1b (transient receptor potential cation channel, subfamily A, member 1b): implicated via orthology, IEA based on TRPA1 (Hsa)
- trpa1a (transient receptor potential cation channel, subfamily A, member 1a): implicated via orthology, IEA based on TRPA1 (Hsa)

Identifier: DOID:0111729
Synonyms: FAMILIAL EPISODIC PAIN SYNDROME WITH PREDOMINANTLY UPPER BODY INVOLVEMENT; FEPS1; TRPA1-RELATED CONDITION
Parent terms: is a autosomal dominant disease; is a familial episodic pain syndrome
